# Slc11 family of proton-coupled metal ion transporters (SLC11)

Organism: Drosophila melanogaster
Source: FlyBase gene groups

Members (1):
- Mvl (Malvolio)

Identifier: FBgg0000683
Parent terms: subgroup of Transmembrane carrier proteins (SLC)
